Organism: Homo sapiens
Source: Enrichr library Rummagene signatures
Set type: gene sets mined from supplementary tables of open-access papers
Resource: https://rummagene.com/

Labelled down (1647):
A2M, AASS, ABCA1, ABCA5, ABCA6, ABCA9, ABCB1, ABCC6, ABCC9, ABCD2, ABCG2, ABHD6, ABI3BP, ABLIM1, ABLIM3, ABTB3, ACAA2, ACACB, ACAD11, ACADS, ACADVL, ACCS, ACKR3, ACO1, ACSL1,
ACSL4, ACSL5, ACSM3, ACSS2, ACSS3, ACTA2, ACTG2, ACVR1C, ACVRL1, ADAM32, ADAM33, ADAMTS1, ADAMTS3, ADAMTS5, ADAMTS9, ADAMTSL3, ADAMTSL4, ADCY4, ADCY5, ADD3, ADGRA2, ADGRA3, ADGRB1, ADGRD1, ADGRF5,
ADGRG2, ADGRL2, ADGRL4, ADHFE1, ADM, ADORA1, ADORA2B, ADRA1B, ADRA2A, ADRA2B, ADRA2C, ADRB2, ADTRP, AFAP1L1, AFAP1L2, AFF2, AGER, AGPAT2, AGTR1, AHNAK, AIF1L, AIFM2, AK5, AKAP12, AKAP3,
AKAP6, AKAP7, AKR1C1, AKR1C2, AKR1C3, AKR1C4, ALDH1A1, ALDH1A2, ALDH1A3, ALDH2, ALDOC, ALOX15B, ALPK3, ALPL, ALS2CL, AMIGO1, AMIGO2, AMOTL1, AMOTL2, AMT, AMY1A, AMY1B, AMY1C, AMY2A, AMY2B,
ANGPT1, ANGPTL1, ANGPTL2, ANGPTL4, ANK2, ANKAR, ANKDD1A, ANKRD29, ANKRD35, ANKS6, ANO2, ANO6, ANPEP, ANTXR2, ANXA1, ANXA3, AOC2, AOC3, AOX1, APBA1, APBB1IP, APCDD1, APOBEC3B, APOBEC3D, APOBEC3F,
APOBEC3G, APOBEC3H, APOD, APOL1, APOL2, APOL3, APOL4, APOLD1, AQP1, ARAP3, ARC, AREG, ARGLU1, ARHGAP10, ARHGAP19, ARHGAP20, ARHGAP24, ARHGAP26, ARHGAP31, ARHGAP42, ARHGAP6, ARHGEF10, ARHGEF15, ARHGEF28, ARHGEF37,
ARHGEF4, ARHGEF6, ARID5A, ARID5B, ARL10, ARL4A, ARMCX5-GPRASP2, ARRB1, ARRDC3, ARRDC4, ASB1, ASB2, ASPNAT, ASPRV1, ASS1, ATF3, ATOH8, ATP1B2, ATP6V1B1, ATP8A1, ATP8B4, AVPI1, AVPR1A, AXIN2, B3GNT5,
B4GALT6, BAALC, BACH2, BANK1, BCHE, BCL11A, BCL2L2, BCL6, BCO2, BDNF, BEGAIN, BEND5, BEND7, BEST1, BHLHE41, BHMT2, BIN1, BMP2, BMP4, BMP6, BOC, BOK, BTNL9, C1QTNF1, C1QTNF2,
C1QTNF7, C2CD2, C2CD4C, C3, C7, CA11, CAB39L, CACHD1, CACNA2D1, CACNB4, CALB2, CALCOCO1, CALCR, CAMK1, CAND2, CAPN11, CAPN3, CARD6, CAT, CAV1, CAV2, CAVIN1, CAVIN2, CBX7, CC2D2A,
CCDC136, CCDC141, CCDC152, CCDC17, CCDC184, CCDC3, CCDC50, CCDC69, CCDC8, CCDC80, CCDC82, CCDC85A, CCDC89, CCDC9B, CCL18, CCL28, CCL3, CCL3L1, CCL3L3, CCL8, CCM2L, CCN1, CCN5, CCND2, CCR10,
CD200, CD200R1, CD200R1L, CD209, CD244, CD248, CD302, CD34, CD36, CD79B, CDC14A, CDC14B, CDC14C, CDC42EP2, CDC42EP3, CDC42EP5, CDH12, CDH13, CDH23, CDH5, CDK6, CDKN1C, CDKN2C, CDNF, CDO1,
CEBPA, CEBPD, CELF2, CELF6, CEP112, CEP126, CEP68, CEP85L, CES1, CES1P1, CFAP69, CFAP70, CFD, CFH, CFI, CFL2, CFP, CH25H, CHI3L1, CHL1, CHRDL1, CHRFAM7A, CHRNA7, CHRNB2, CHST2,
CHST3, CHST7, CITED1, CKMT2, CLCN4, CLCN6, CLDN11, CLDN5, CLEC14A, CLEC1A, CLEC3B, CLIC5, CLIP3, CLIP4, CLMP, CLU, CMTM7, CNN1, CNRIP1, CNTN1, CNTN3, CNTN4, COL14A1, COL23A1, COL25A1,
COL4A4, COL4A6, COLGALT2, COQ8A, CORO2B, COX4I2, COX7A1, CPE, CPED1, CPM, CPNE8, CPS1, CPXM2, CR1, CR1L, CREB5, CRIM1, CRISPLD1, CRY2, CRYAB, CRYBG3, CSF1, CSRNP1, CSRP1, CSRP2,
CSTA, CTF1, CTIF, CTNNAL1, CTTNBP2, CUBN, CX3CL1, CX3CR1, CXCL1, CXCL12, CXCL14, CXCL2, CXCL3, CXCR2, CYBRD1, CYGB, CYP11A1, CYP26B1, CYP2U1, CYP39A1, CYP46A1, CYRIA, CYTL1, CYYR1, DAAM2,
DAB2IP, DAPK2, DCDC2, DCLK1, DCN, DCUN1D3, DDIT4L, DDR2, DENND2A, DENND2C, DEPP1, DGAT2, DGKI, DHRS3, DIPK2A, DIPK2B, DIXDC1, DKK3, DLC1, DLG2, DLL1, DMD, DMGDH, DMRT3, DMRTA1,
DMTN, DNAAF9, DNAH1, DNAJB4, DNAJC18, DNHD1, DOCK11, DOK5, DPP4, DPT, DPY19L2, DPY19L2P1, DPY19L2P2, DPYD, DPYSL2, DSEL, DST, DTNA, DTX1, DUSP1, DUSP6, DYNC1I1, DZIP1, DZIP1L, EBF1,
EBF2, EBF3, ECHDC1, ECHDC2, ECHDC3, ECM2, ECSCR, EDA, EDA2R, EDN1, EDNRB, EEPD1, EFCAB3, EFEMP1, EFNA5, EFNB1, EFNB3, EGFL7, EGFL8, EGFLAM, EGFR, EGR1, EGR2, EGR3, EHBP1,
EHD2, ELMOD3, ELOVL3, EMCN, EMILIN2, EML5, EMP1, EMX2, ENPP2, ENTREP1, EOGT, EPAS1, EPB41L2, EPB41L4B, EPDR1, EPHA2, EPHA4, EPHB1, EPHB6, EPS8, ERG, ERRFI1, ESAM, ESR2, ETS2,
ETV1, ETV3L, ETV5, EVA1C, EVC2, EYA2, EZH1, F10, F3, F8, FABP4, FABP5, FABP5P3, FADS3, FAM107A, FAM110D, FAM124A, FAM124B, FAM135A, FAM13A, FAM13C, FAM149A, FAM171A1, FAM180A, FAM184A,
FAM20A, FAM43A, FAM47E, FAM47E-STBD1, FAM89A, FAT1, FAT2, FAT4, FAXDC2, FBLN2, FBLN5, FBXL22, FBXO17, FBXO31, FBXW7, FCGBP, FERMT2, FES, FEZ1, FGD4, FGD5, FGF1, FGF2, FGF7, FGFBP3,
FGFR1, FGL2, FHL1, FHL5, FHOD3, FIGN, FIGNL2, FILIP1L, FLI1, FLNC, FLRT2, FLT4, FMNL2, FMO1, FMO2, FMO3, FMOD, FNDC4, FNDC5, FOLH1, FOLH1B, FOLR2, FOLR3, FOS, FOSB,
FOXC1, FOXN3, FOXO1, FOXO4, FOXP2, FRAS1, FREM1, FRMD3, FRMD4A, FSTL1, FXYD6, FXYD6P3, FZD4, FZD5, FZD7, G0S2, GAB3, GABARAPL1, GABARAPL3, GABRE, GABRP, GALNT12, GALNT15, GALNT16, GALNT17,
GAS1, GAS2, GAS6, GAS7, GCNT4, GCOM1, GDF10, GDPD5, GEM, GFRA2, GGTA1, GHR, GIMAP1, GIMAP5, GIMAP6, GIMAP7, GIMAP8, GIPC2, GJC2, GJD3, GLDN, GLI1, GLYCTK, GNAI1, GNAL,
GNAZ, GNE, GNG11, GNG2, GNG7, GNRH1, GOLGA7B, GPAM, GPAT2, GPBAR1, GPC3, GPD1, GPER1, GPIHBP1, GPLD1, GPM6B, GPR146, GPR34, GPR75, GPRASP1, GPRASP2, GPRC5B, GPT, GPX3, GRAMD2B,
GRID1, GRIN2A, GRK3, GRK5, GSN, GSPT2, GSTM1, GSTM2, GSTM5, GUCY1A1, GULP1, GYPC, HAAO, HABP4, HACD1, HADH, HAND2, HAS3, HBA1, HBA2, HBB, HBD, HBEGF, HCAR1, HCAR2,
HCAR3, HDAC4, HEY2, HGF, HLF, HOXA10, HOXA2, HOXA3, HOXA4, HOXA5, HOXA7, HOXA9, HOXD3, HOXD9, HSD11B1, HSD17B11, HSPA12A, HSPA12B, HSPB2, HSPB6, HSPB7, HSPB8, HYAL1, HYCC1, ICAM2,
ID1, ID4, IFFO2, IGF1, IGF2, IGF2BP2, IGFBP6, IGIP, IGSF10, IHO1, IL11RA, IL17RD, IL1R1, IL20RA, IL33, IL34, IL36R, IL6, IL6R, IL7, INHBB, INKA1, INKA2, INMT, INPP1,
INTS6L, IQCN, IQSEC3, IRAG1, IRAG2, IRAK3, IRF4, IRS1, IRS2, IRX1, ISLR2, ISM1, ITGA10, ITGA6, ITGA7, ITGA9, ITGB1BP1, ITIH4, ITIH5, ITM2A, ITPR1, ITPRIPL1, ITSN1, JADE1, JAG2,
JAM2, JAM3, JCHAIN, JPH2, JPH4, JUN, KALRN, KANK1, KANK3, KANK4, KAT2B, KBTBD11, KCNA6, KCNAB1, KCNC4, KCNIP2, KCNJ12, KCNJ18, KCNJ2, KCNJ8, KCNK2, KCNMB1, KCNN4, KCNT2, KCTD12,
KCTD14, KIAA1614, KIF17, KIF26A, KIRREL1, KIT, KL, KLB, KLF10, KLF11, KLF13, KLF15, KLF2, KLF4, KLF5, KLF6, KLF8, KLF9, KLHDC1, KLHL13, KLHL21, KLHL29, KLHL3, KLHL31, KLHL4,
KLRB1, KRT5, L1CAM, L3MBTL1, L3MBTL4, LAMA1, LAMA2, LAMA3, LAMA4, LAMB3, LAMC2, LAMC3, LARP6, LCA5, LCAT, LDB2, LDB3, LDHB, LDHD, LEPR, LGI4, LGR4, LHFPL6, LHX6, LIF,
LIFR, LILRA1, LILRA2, LILRA3, LILRA4, LILRA6, LILRB1, LILRB2, LILRB5, LIMCH1, LIMS2, LIPE, LIX1L, LMO2, LMO3, LMOD1, LONRF3, LOXL4, LPAR6, LPCAT2, LPIN1, LPL, LRCH2, LRFN5, LRIG3,
LRP1, LRP4, LRRC2, LRRC34, LRRC4B, LRRC8C, LRRK2, LRRN4CL, LRRTM2, LTBP2, LTBP4, LTF, LURAP1, LY6G5B, LY75, LY75-CD302, LYNX1, LYNX1-SLURP2, LYPD6, LYSMD4, LYVE1, MAB21L1, MACF1, MAF, MAFF,
MAGI1, MALL, MAMDC2, MAML2, MAMLD1, MAOA, MAOB, MAP1B, MAP2, MAP2K6, MAP3K20, MAP3K5, MAP3K8, MAP6, MAP7D3, MAPK10, MARK1, MATN2, MBNL2, MBNL3, MCAM, MCOLN3, MCTP1, MCTP2, ME1,
ME3, MECOM, MEDAG, MEF2C, MEIS1, MEIS2, MELTF, MEOX1, MEOX2, MERTK, MESP1, MEST, MET, MFAP4, MFAP5, MFGE8, MFNG, MGAT3, MGLL, MGP, MICAL3, MICU3, MID1, MITF, MKX,
MMD, MME, MMP23B, MMP28, MMRN1, MMRN2, MOB3B, MOB3C, MOCS1, MPDZ, MPL, MPPED2, MPZ, MRAP2, MRAS, MRC1, MRGPRF, MROH8, MSRA, MSRB3, MSX1, MT1X, MT2A, MTARC1, MTCL3,
MTMR10, MTURN, MUSTN1, MXRA7, MYCBP2, MYCT1, MYH11, MYH3, MYH7B, MYL9, MYLK, MYLK4, MYO15B, MYO16, MYO7A, MYOM1, MYOM2, MYOZ1, MYRIP, MYZAP, N4BP2L1, NAALAD2, NAALADL1, NACAD, NALCN,
NAP1L2, NAP1L5, NATD1, NAV2, NAV3, NCALD, NCAM1, NCOA7, NDN, NDNF, NDRG2, NECAB1, NECTIN3, NEDD9, NEGR1, NES, NEXN, NFASC, NFAT5, NFATC2, NFIB, NFIL3, NFIX, NFKBIZ, NGFR,
NIBAN1, NIPSNAP3A, NIPSNAP3B, NKAIN2, NKAPL, NLGN3, NLGN4X, NLGN4Y, NLRP1, NMB, NMNAT2, NMT2, NNAT, NOSTRIN, NOTCH4, NOVA1, NPAS3, NPHP3, NPR1, NPR2, NPR3, NPTX1, NR2F1, NR3C1, NR3C2,
NR4A1, NR4A3, NR5A2, NRIP2, NRN1, NSG1, NT5E, NTN4, NTRK2, NUDT10, NUDT11, NUDT7, NXPH3, NYNRIN, OAF, OBSCN, OGN, OLFML1, OLFML2A, OR2A1, OR2A42, OSBPL1A, OXCT1, OXTR, P2RY12,
P2RY13, P2RY14, P3H2, PABPC5, PALM, PALM2AKAP2, PALMD, PAMR1, PAPLN, PARD3B, PARM1, PC, PCBP3, PCCA, PCDH18, PCDH19, PCDH9, PCDHB11, PCDHB12, PCDHB15, PCDHB4, PCDHB5, PCDHB6, PCDHB7, PCDHGA11,
PCDHGA2, PCDHGA3, PCDHGA4, PCDHGA5, PCDHGA6, PCDHGA7, PCDHGA9, PCDHGB4, PCDHGB5, PCDHGB6, PCDHGB7, PCNX1, PCOLCE2, PCP4L1, PCSK5, PDE1A, PDE1B, PDE1C, PDE2A, PDE3B, PDE5A, PDE7B, PDE8B, PDE9A, PDGFA,
PDGFD, PDGFRA, PDGFRL, PDK4, PDLIM1, PDLIM3, PDLIM4, PDP2, PDZD2, PDZD4, PDZRN3, PEAR1, PECAM1, PEG3, PELI1, PELI2, PEMT, PER1, PER2, PFKFB3, PGAP1, PGAP4, PGM1, PGM5, PHGDH,
PHLDA1, PHLDB1, PHLDB2, PHYHD1, PHYHIP, PI15, PID1, PIK3R1, PIP4P2, PIP5K1B, PITPNM3, PIWIL4, PKD1L2, PKD2, PKDCC, PKDREJ, PKIA, PKN3, PKNOX2, PKP1, PLA2G4A, PLA2G5, PLA2R1, PLAAT3, PLAAT5,
PLAG1, PLAGL1, PLB1, PLCB1, PLCD3, PLCE1, PLCG2, PLCL2, PLD1, PLEKHA4, PLEKHF1, PLEKHG5, PLEKHG6, PLEKHH2, PLEKHM3, PLIN1, PLIN2, PLIN4, PLIN5, PLLP, PLN, PLP1, PLPP1, PLPP3, PLPP7,
PLPPR4, PLSCR4, PLTP, PLXNA4, PM20D2, PNMA8B, PNPLA2, PNPLA7, PNRC1, PODN, POLR2M, POMC, POPDC1, POU6F1, PPARA, PPARG, PPARGC1A, PPARGC1B, PPL, PPM1F, PPP1R12B, PPP1R14A, PPP1R14C, PPP1R15A, PPP1R16B,
PPP1R1B, PPP1R36, PPP1R3G, PPP2R1B, PPP2R2B, PRB1, PRB2, PRB3, PRB4, PRDM11, PRDM16, PRDM5, PRDM8, PRELP, PREX2, PRF1, PRH1, PRH2, PRICKLE2, PRIMA1, PRKAR2B, PRKCA, PRKD1, PRKN, PRNP,
PROM1, PROS1, PRRG1, PRSS35, PRUNE2, PRX, PTCH1, PTCH2, PTCHD4, PTGDR, PTGDS, PTGER3, PTGER4, PTGFR, PTGIS, PTGS2, PTH1R, PTHLH, PTN, PTPN14, PTPN21, PTPRB, PTPRM, PTX3, PXDC1,
PYGL, PYGM, PYGO1, PYROXD2, QKI, RAB6B, RAB9B, RADIL, RADX, RAG1, RAI2, RAMP2, RAPGEF3, RARB, RARRES1, RARRES2, RASD1, RASGEF1B, RASGRP2, RASIP1, RASL10A, RASL10B, RASL11A, RASL12, RASSF6,
RASSF9, RBM20, RBMS2, RBMS3, RBP7, RBPMS, RBPMS2, RCAN1, RCBTB2, RCSD1, RDH5, RECK, REEP2, REM1, RETSAT, RFTN2, RFX2, RGCC, RGL1, RGMA, RGN, RGS2, RHOJ, RHOQ, RHOU,
RILP, RIMS3, RIPOR2, RIPOR3, RNASE1, RNASE4, RND3, RNF112, RNF125, RNF128, RNF145, RNF150, RNF157, RNF180, RNF182, RNF217, RNF39, ROBO3, ROBO4, ROR1, RPS6KA2, RPS6KA3, RRAD, RRAGD, RRAS2,
RSPO3, RTL5, RTN1, RUNDC3B, RUNX1T1, RYR1, RYR3, S100A1, S100A4, S100A6, S100B, S1PR1, SAA1, SAA2, SACS, SAMD13, SAMD4A, SAMD5, SASH1, SATB1, SAV1, SBSPON, SCARF1, SCHIP1, SCN2A,
SCN3B, SCN4A, SCN4B, SCNN1B, SCRN2, SCUBE1, SDK1, SDK2, SEC16B, SEC31B, SELENOP, SELP, SEMA3A, SEMA3C, SEMA3D, SEMA3G, SEMA5A, SEMA6A, SEMA6D, SERP2, SERPINF1, SERPINF2, SERPING1, SESN1, SESN3,
SFRP1, SGCE, SGK1, SGSM1, SH3BGRL2, SH3BP5, SH3D19, SH3RF2, SH3TC2, SHANK3, SHC4, SHE, SHMT1, SHROOM4, SIK2, SIRPA, SIRPB1, SIRPG, SKAP2, SKIDA1, SLAIN1, SLC12A4, SLC14A1, SLC15A2, SLC16A4,
SLC16A7, SLC1A3, SLC25A18, SLC25A25, SLC25A27, SLC25A37, SLC26A4, SLC26A7, SLC27A1, SLC29A4, SLC2A12, SLC2A4, SLC35F1, SLC35G1, SLC35G2, SLC38A3, SLC47A1, SLC47A2, SLC4A4, SLC60A1, SLC6A16, SLC9A9, SLCO3A1, SLCO4A1, SLFN11,
SLFN13, SLIT2, SLIT3, SLPI, SMAD9, SMIM3, SMOC1, SNCA, SNCAIP, SNCG, SNX21, SOBP, SOCS2, SOCS3, SOD3, SORBS1, SORBS2, SOX15, SOX17, SOX18, SOX5, SOX6, SOX7, SOX8, SPARCL1,
SPART, SPATA18, SPATA6L, SPEG, SPNS2, SPRY1, SPRY2, SPTB, SPTBN1, SRL, SRPX, SRSF12, SSPN, ST3GAL3, ST3GAL6, ST6GALNAC1, ST6GALNAC3, ST6GALNAC6, ST8SIA1, STAC, STAC2, STARD8, STAT4, STAT5A, STAT5B,
STBD1, STEAP1, STEAP1B, STEAP4, STON1, STON1-GTF2A1L, STOX2, STUM, STX11, STX1B, STXBP1, SULT1C3, SULT1C4, SUN2, SV2B, SVEP1, SYNE1, SYNE3, SYNM, SYNPO, SYNPO2, SYPL2, SYT15, SYT15B, SYT2,
TACC1, TACR1, TAGLN, TAL1, TAMALIN, TBC1D4, TBX15, TBX18, TCEAL5, TCEAL7, TCF7, TCF7L1, TCF7L2, TCN2, TDRP, TEF, TEK, TENM2, TESC, TFCP2L1, TFPI, TFPI2, TGFB1I1, TGFBR2, TGFBR3,
THRA, THRB, THRSP, THSD1, THSD7A, TIE1, TIMP4, TINAGL1, TIPARP, TK2, TLE2, TLE4, TLL1, TLN2, TLR3, TLR4, TMBIM1, TMCC3, TMEM100, TMEM139, TMEM170B, TMEM178A, TMEM200B, TMEM220, TMEM237,
TMEM255A, TMEM273, TMEM37, TMEM47, TMEM71, TMEM88, TMOD1, TMOD2, TMTC1, TNFRSF10A, TNFRSF10B, TNFRSF10C, TNFRSF10D, TNFRSF1B, TNFRSF21, TNFRSF25, TNFRSF8, TNFSF12, TNFSF12-TNFSF13, TNN, TNS1, TNS2, TNXA, TNXB, TP63,
TPM2, TPPP, TPPP3, TRIM2, TRIM29, TRIM68, TRIM9, TRMT9B, TRNP1, TRO, TRPC1, TRPC6, TSHZ2, TSPAN11, TSPAN2, TSPAN6, TSPAN7, TSPOAP1, TSPYL2, TSSK3, TTC23, TTC28, TTLL3, TTN, TTYH1,
TUB, TUBB2A, TUBB6, TUBG2, TVP23A, TWIST1, TWIST2, TXNIP, TYRO3, UGP2, ULBP1, ULBP2, ULBP3, UNC5C, USHBP1, USP2, USP53, UST, UTRN, VAMP2, VEGFD, VGLL3, VIM, VIPR1, VLDLR,
VSIR, VSNL1, VSTM4, VWA5A, VWF, VXN, WASF3, WDR27, WDR86, WLS, WNT11, WNT5B, WSCD1, WTIP, XDH, YAP1, YBX3, YPEL4, ZBTB20, ZBTB47, ZC3H12B, ZC3H12C, ZCCHC24, ZDBF2, ZDHHC15,
ZDHHC2, ZEB2, ZFP2, ZFP36, ZFP36L2, ZKSCAN7, ZNF106, ZNF219, ZNF334, ZNF366, ZNF423, ZNF454, ZNF462, ZNF471, ZNF483, ZNF488, ZNF503, ZNF521, ZNF608, ZNF667, ZNF711, ZNF852

Gene set: PMC6660958-12920 2019 554 MOESM6 ESM.xls-Supplementary Table S4-Genes Down-Regulated In Breast Cancer
Study: PMC6660958
